# tubulinopathy

Organism: Homo sapiens
Source: GenCC gene-disease validity submissions

Genes (2):
- TUBA1A (tubulin alpha 1a): definitive (autosomal dominant, ClinGen) PMID:17218254 PMID:17584854
- TUBB2A (tubulin beta 2A class IIa): definitive (autosomal dominant, ClinGen) PMID:24702957 PMID:28840640

Identifier: MONDO:0100153
